# transforming growth factor beta receptor inhibitory cytoplasmic mediator activity

Organism: Homo sapiens
Source: miEAA, miRPathDB GO Molecular function mature

microRNAs (1):
hsa-miR-92b-3p
